# UBC13-MMS2 complex (GO:0031372)

Organism: Mus musculus
Source: miEAA, GO Annotations indirect mature

microRNAs (29):
- mmu-miR-149-5p
- mmu-miR-1195
- mmu-miR-290a-5p
- mmu-miR-15a-5p
- mmu-miR-466i-3p
- mmu-miR-500-3p
- mmu-miR-665-3p
- mmu-miR-546
- mmu-miR-804
- mmu-miR-221-3p
- mmu-miR-329-3p
- mmu-miR-10b-5p
- mmu-miR-362-3p
- mmu-miR-222-3p
- mmu-miR-3060-3p
- mmu-miR-1950
- mmu-miR-3093-5p
- mmu-miR-10a-5p
- mmu-miR-339-5p
- mmu-miR-5135
- mmu-miR-706
- mmu-miR-181a-5p
- mmu-miR-3082-3p
- mmu-miR-3089-5p
- mmu-miR-741-3p
- mmu-miR-292a-5p
- mmu-miR-1928
- mmu-miR-501-3p
- mmu-miR-376c-3p
